Organism: Sus scrofa
Source: Gene Ontology annotations
Aspect: cellular component
Evidence codes: IBA biological aspect of ancestor; IEA electronic annotation

Genes annotated directly (5):
- ATP6V0A2 (ATPase H+ transporting V0 subunit a2): part of, IBA
- VMA22: part of, IBA
- TCIRG1 (T cell immune regulator 1, ATPase H+ transporting V0 subunit a3): part of, IBA
- ATP6V0D1 (ATPase H+ transporting V0 subunit d1): part of, IBA; IEA
- ATP6V0D2 (ATPase H+ transporting V0 subunit d2): part of, IBA; IEA

Genes annotated directly: part of, IEA (7):
- ATP6V1G1 (ATPase H+ transporting V1 subunit G1)
- ATP6AP2 (ATPase H+ transporting accessory protein 2)
- ATP6V0A4 (ATPase H+ transporting V0 subunit a4)
- ATP6V1F (ATPase H+ transporting V1 subunit F)
- ATP6V1G2 (ATPase H+ transporting V1 subunit G2)
- VMA12
- ATP6V1G3 (ATPase H+ transporting V1 subunit G3)

Further genes annotated to more specific terms (14):
A0A287A846, A0A4X1TX98, A0A5G2QGM6, ATP6V0A1, ATP6V0E1, ATP6V0E2, ATP6V1A, ATP6V1B2, ATP6V1C1, ATP6V1C2, ATP6V1E2, ATP6V1H, RNASEK, SPAAR

GO term: vacuolar proton-transporting V-type ATPase complex
A proton-transporting two-sector ATPase complex found in the vacuolar membrane, where it acts as a proton pump to mediate acidification of the vacuolar lumen.
Identifier: GO:0016471
Synonyms: vacuolar hydrogen-translocating V-type ATPase complex
Parent terms: is a proton-transporting V-type ATPase complex; part of vacuolar membrane
Child terms with annotated genes: vacuolar proton-transporting V-type ATPase, V0 domain (8); vacuolar proton-transporting V-type ATPase, V1 domain (10); lysosomal proton-transporting V-type ATPase complex (3)
